GO term: dGDP catabolic process
Species: Bos taurus
Database: Gene Ontology annotations
Description: The chemical reactions and pathways resulting in the breakdown of dGDP, deoxyguanosine diphosphate, (2'-deoxyguanosine 5'-diphosphate).
Identifier: GO:0046067
Synonyms: dGDP breakdown; dGDP catabolism; dGDP degradation
Parent terms: is a purine deoxyribonucleotide catabolic process; is a purine deoxyribonucleoside diphosphate catabolic process; is a deoxyribonucleoside diphosphate catabolic process; is a dGDP metabolic process
Aspect: biological process
Evidence codes: IEA electronic annotation

Genes annotated directly (1):
- NUDT18 (nudix hydrolase 18): involved in, IEA
